PHYKPL
Homo sapiens, Harmonizome dataset Pathway Commons Protein-Protein Interactions

5-phosphohydroxy-L-lysine phospho-lyase. This is a nuclear gene encoding a mitochondrial enzyme that catalyzes the conversion of 5-phosphonooxy-L-lysine to ammonia, inorganic phosphate, and 2-aminoadipate semialdehyde. Mutations in this gene may cause phosphohydroxylysinuria. Alternative splicing results in multiple transcript variants. [provided by RefSeq, May 2013] (NCBI Entrez Gene Database, 85007)

Link: http://www.ncbi.nlm.nih.gov/gene/85007
Set type: interacting protein
Association: protein-protein associations from low-throughput or high-throughput protein-protein interaction data
Measurement: association by data aggregation

Genes (3):
- SUMO1 (small ubiquitin like modifier 1)
- POT1 (protection of telomeres 1)
- NEDD8 (NEDD8 ubiquitin like modifier)
